SRSF3 (serine and arginine rich splicing factor 3)
Homo sapiens, ChIP-Atlas target genes

Method: ChIP-seq peaks within 1 kb of the transcription start site, averaged over public experiments; at most 1,000 genes are listed

Genes ranked by mean peak score (1000):
XPOT, MTRNR2L8, HMGN2, EPC1, HSPA9, HNRNPUL1, SRSF6, EIF4EBP1, EIF2S2, EIF1, ARHGDIA, MAT2A, CALU, TCERG1, MTHFD2, BCL2L13, SRSF1, RSL24D1, ERCC6L2, HERC1, CSDE1, PRAME, HSPA8, MARCHF7, ARF1,
ADARB1, MTO1, HMGB2, HNRNPU, NFYC, CEBPG, UBE2L3, NUP214, C12orf57, TANK, NUP62, IL4I1, ATF5, RPL10A, ZC3H6, HNRNPF, ATF4, DAZAP2, CCT5, ATPSCKMT, DDIT4, HMGA1, RPL15, NKIRAS1, TRIB3,
RBM3, CAP1, VBP1, LRRC61, ACTR3C, UTP18, MBTD1, PRDX1, RPLP0, ENO1, RMI1, HNRNPK, BCLAF1, NIBAN1, TNFRSF10B, H2BC17, H2AC17, SH2B3, PPP4R3B, FBXO4, LIN9, S100A13, CHTOP, ENOSF1, ZNF451,
NBN, TUBA1C, KMT2E, BTF3L4, LRIF1, NKIRAS2, DNAJC7, GOLPH3, TRA2B, ZNF274, H4C12, PHF19, SERF2, SRSF2, MFSD11, STYXL1, PSMG1, MDM2, IGF2R, HEXIM2, HOXB9, BTF3, SRSF4, MLLT6, MKLN1,
ETF1, RSL1D1, CALM2, YARS1, S100PBP, DARS1, MICOS10-NBL1, MICOS10, LUC7L2, AEN, SEC13, H2BC11, H2AC11, POU2F1, DYRK1A, DDX5, MYLIP, AKIRIN2, PPP1R15B, CCNB2, E2F2, HYOU1, PSMD5, ZNF785, CD55,
RECQL, MRPL40, HIRA, GOLT1B, CNBP, SSU72, ZCCHC8, HNRNPD, CCT8, METTL2B, H4C11, FOSL1, RAB1A, DDX19B, CLTC, AARS1, H4C15, H4C14, CHAC1, LRRC59, ACTR3, MRPL52, RPS8, ATXN2L, MBNL1,
ARCN1, ST7L, CAPZA1, BRCA1, NUP35, DHX15, PPP2CA, PCK2, NRL, IWS1, GHITM, RPS3A, NFE2L2, FAM20B, OARD1, NFYA, SCML1, FNDC3B, UQCRFS1, UGP2, ACYP2, TOP3B, KIAA1586, NAT10, COMT,
SNX5, PSAP, MGME1, TMEM222, MED13, PRRC2A, SRSF10, UBC, TAL1, ASNS, ZCCHC7, MSH5, EGR1, CDKN1B, PIGC, GMNN, KPNA2, KEAP1, DDX18, ATF3, DCAF8, ZNF655, SMG9, OCIAD1, CBX3,
PTP4A1, ZMYND8, TM9SF4, DYNLT2, STMP1, SLC3A2, MPHOSPH10, MCEE, ERMARD, PSMB5, ERBIN, CDK12, ZNF24, SNRPB, MORF4L1, CRKL, SMC4, TOMM20, SEC61A1, PA2G4, VARS1, TRNT1, RPL32, STK40, ASXL2,
AGO3, HLCS, GTF2A2, ZC3H4, THOC1, EIF1B, RAB5A, EFHB, BEST1, SRSF7, ITPRID2, IPO7, RPL37A, KRT18, AP3B1, B3GALNT2, VAPA, WDR43, DAZAP1, H1-2, CNOT2, ACTR3B, LOC389831, CRCP, TOP2A,
RPL22, RPA2, CNOT1, MXD1, ZNF480, SARAF, HNRNPA2B1, FUCA2, DUS4L-BCAP29, DUS4L, COG5, PCIF1, TFB1M, STARD7, RPLP1, YTHDF2, BUB3, THUMPD2, PCBP1, CCAR1, UBE2J1, TRMT2A, RANBP1, NDUFV2, DIDO1,
ATP5MC3, GID8, NCOA3, MCM7, AP4M1, WASHC1, UFD1, RTL10, RPS19, GNB1L, CDC45, ARL5A, ZNF800, YTHDF3, RPP21, MED15, RPN2, MROH8, GABPB1, SIRT5, MIA2, BRAF, RPL9, LIAS, KRCC1,
GADD45A, ALG13, SRSF11, NUP153, LUC7L3, PDIA4, EIF4A1, CCT2, LSM14A, ANAPC10, ABCE1, SF3B1, HECTD1, FUS, EIF4G2, ZNF766, ZNF764, STRN3, PIGW, MYO19, CACYBP, BAG2, AP4S1, SMIM15, RBBP6,
POM121C, POLR2J3, DUSP1, DDX21, MST1, H2BC18, CHMP3, WDR75, STXBP5, UPF2, UBXN4, SOD2, PHF10, GOT1, EEF1A1, CLK1, SMARCC1, HNRNPLL, EIF4B, RBM22, RAN, PTPN23, SLX1B, SLX1A, HP1BP3,
CZIB, BOLA2B, BOLA2, TSLIG1, SCAND1, RBBP4, GARS1, THAP5, EEF2, DNAJB9, COQ10B, NBPF1, FANCL, PSMA6, SLC25A28, PLK1, LMAN1, RPL21, GORASP2, UNK, NOL7, HSPA5, H2BC15, H2AC15, ATP6V1G1,
UBE2D3, RIF1, MTDH, DECR1, SLC19A2, PHOSPHO2, CFAP210, BLTP3A, RPS15A, PSMD14, GPBP1L1, ATP5F1E, YTHDC1, TMEM216, GLUL, TMEM123, RPL12, PSMD12, LRSAM1, CTNNB1, SEC24A, PRC1, HINT3, ECT2, ZNF248,
WASL, NMI, CCNT2, IFT80, GPHRA, ATP5F1B, USO1, YWHAB, SERP1, PHC2, EIF2A, ZC3H15, RPS10-NUDT3, RPS10, MTPN, LUZP6, HDDC2, TCP1, TBC1D23, SRGAP2C, RPSA, RUMY2, CASP2, SRGAP2, PSAT1,
NFIA, ID1, RUMY1, E2F3, COMMD10, MANBAL, CHPT1, CCDC88A, ZCCHC17, SNRNP40, SMIM10L1, PRH1-TAS2R14, MRPS30, H3C2, H2BC12L, TMEM186, RPTOR, PMM2, PARG, UNKL, H2BC8, H2AC8, FAM13B, PCF11, MBTPS1,
RPS13, DMTF1, TMEM168, TLK1, RPL11, MKRN2, IREB2, ASPM, ZNF691, TMEM258, MAP3K2, FEN1, AGPS, VPS45, TUBA1B, TSPYL1, TP53RK, DSE, CSRNP2, CSE1L, PIGV, B2M, RNF11, KIF2C, CUL5,
BAZ1A, TIGD6, SLC35H1, HMGXB3, H2BC5, ADK, ZSCAN12, CUL7, VDAC2, UAP1, SLC25A13, SERBP1, OXA1L, LTV1, LATS1, TUBGCP3, SDF2L1, MXI1, RBM33, PPP1CB, H3-3B, DNAJB12, MORC3, SACK1D, ERAP1,
TAB2, PSMD3, FNIP1, ZBTB2, TARS1, PFDN4, EPM2A, AATF, SNAP29, PI4KA, MARCHF6, H2BC12, H2AC12, WDR12, ECHDC1, CARF, TNPO1, MTX2, YWHAG, PTGES3, IQUB, H2BC21, H2AC21, H2AC20, RUMY3,
SLC7A5, RPL23A, P4HA1, CISD1, MKRN3, GDI2, ASF1A, TTC17, NDUFC2-KCTD14, NDUFC2, MED23, GPATCH8, RAF1, ILRUN, HSF2, HNRNPM, FMC1-LUC7L2, FMC1, UBP1, ANP32E, TVP23C, RPS20, MTRNR2L2, DUSP16, METTL23,
JMJD6, HARBI1, AUH, ATG13, IPO9, BICD2, SLC71A1, GTF2I, TTC3, PIGP, ITGAV, HJURP, ANKRD36, TGFBR2, RFWD3, POLR3E, NOB1, MAPK1IP1L, ANXA4, AAK1, ZFP91, MAD2L1BP, LPXN, GTPBP2, GPBP1,
DKC1, CCNL1, RBCK1, MRPS5, IRF2BPL, IER5, FTL, RPN1, SLC9B2, RBM12, NANP, GPANK1, CSNK2B, CPNE1, TNPO3, FASTKD4, SND1, RPL14, LIFR, CEP20, AGBL3, MFF, KDM1A, B4GALT5, ATP5PO,
AMD1, SFPQ, RPS24, ZNF518A, VHL, TP53BP2, SSR3, SLC25A3, SCAF8, RNF138, IFNGR1, H2BC4, H2AC6, USP48, RIOK1, MYL12A, GABPA, CAGE1, BZW1, ATP5PF, SLC25A36, HNRNPDL, GOSR1, ENOPH1, EDARADD,
TASOR, PPIL4, POLR2M, ALDOA, UBE3A, RUSF1, RPS27L, RNH1, RAB36, PTPN1, PRRC2C, PGAP2, NUDT3, TBCA, SETD5, RBM4, KLHL11, H2AC19, H2AC18, G3BP1, USP15, TEX10, NUP205, ING3, IGFBP1,
ZNF638, TM9SF1, TGFBRAP1, SLC38A2, ROMO1, PSME3, PNN, NFS1, DNAJC10, BAZ2B, SPATC1L, MYB, ITGB1, FH, FANCC, ZNF217, ZCCHC3, TACC1, INSIG2, H2AZ1, DENR, TENT4A, SZT2, STXBP3, ODC1,
NRDC, MED8, HK1, LOC102724560, CBS, BSDC1, MED20, LYPLAL1, LRP2BP, LCMT2, HERC4, HACD3, BYSL, ANKRD37, MAPDA, SAGE1, MBD3, JAGN1, FAM53C, CT45A10, CDC25C, RERE, PIGO, H2AZ2, RABGGTA,
PRDX6, PIM1, PFDN2, PAF1, NIT1, NADK2, JAK1, GTPBP4, C19orf48P, YES1, THUMPD3, SNRPB2, RCSD1, OGFOD2, DUS3L, BCL2L2-PABPN1, BCL2L2, SUZ12, RPL7A, MOCOS, MED22, FOS, DDX50, SYNCRIP, SLC39A10,
IFI27L1, H3C13, DIP2A, DDX24, CRB1, CD2AP, CANX, ZNF639, SNRPF, SBDS, FAM120B, ARPP19, AK2, SUPT3H, SNUPN, POLE3, MTPAP, METTL8, IER3, DCAF17, C9orf43, BCR, ANKFY1, TFRC, SHCBP1,
NOL10, TIMCC, ZNF621, ZNF595, RPL31, RLF, DDX56, TUBB4B, THAP7, RNF114, GPHRB, GPN3, FAM216A, CEBPB, ZKSCAN1, UHMK1, UCK2, TRIM27, FYRD1, STOM, RPRD1A, LEPR, ISOC2, INO80C, FADD,
TAF1D, PRR3, PRDM10, PHC3, PCNT, GNL1, FAM91A1, DNAJA1, CTDSP1, C21orf58, BKGD, APTX, MAPK1, CUL1, CKS2, CHD9, BIRC6, TMEM248, TMED7-TICAM2, TMED7, TCOF1, SRP72, SART3, RPL37, MND1,
ISCU, ASF1B, ZZZ3, YEATS4, TSEN15, SNRPD1, PDAP1, MDM4, KRIT1, ILF2, EIF3M, BUD31, ANKIB1, SLC35D1, PIGZ, MTHFR, METTL2A, LOC100289561, LIG3, FN1, EIF2D, DNAJC11, CLCN6, SRP9, SRCAP,
NUFIP2, LOC730183, HLF, FTH1, FERMT3, E2F6, MTRFR, STXBP4, RNF149, GPSM3, ELOB, EIF4H, COX11, ASXL1, TMPO, ACTB, TMEM234, SPG11, PPP1R12B, PPIG, PDIA3, ERGIC2, EIF3I, CRNKL1, CFAP61,
ATAD2, NASP, RREB1, RNF6, PPM1D, PDCD4, NCOA5, MMD, GMEB2, CHEK1, ZFR, SELENOT, RIOK3, PFN1, LEMD3, LDHA, KIF14, COX19, ERRFI1, SUMO2, REEP4, NDUFA11, JMJD1C, HSPE1-MOB4, HSPE1,
HSPD1, HDAC1, WDR25, WARS1, TXNL1, RPS3, MATR3, KHDC4, DNAJC2, BRIX1, USP20, SLC25A6, SKP1, RTL8A, RPL6, PTRHD1, LAMTOR5, FOXQ1, CX3CL1, CENPO, C9orf78, TTC32, TOPBP1, TF, RHBDD3,
REPIN1, POFUT1, PLAGL2, NIPBL, GRPEL2, GOLGB1, FBXO42, EWSR1, UMPS, SESN2, RPL5, RNF220, RBM15, LEKR1, HIGD1A, DSG2, CSNK2A1, ATP11B, ZNF92, TRIM52, TPD52L1, TMEM9, SNRPE, PRMT3, DHRS4,
CENPE, CDK4, C16orf95, ZNF207, SLC7A1, SLC39A3, SENP6, PAXBP1, PAIP1, NUCLEOLIN, MRPL18, BRWD1, ADAR, XRN1, RPS27A, PLK4, GTF3C6, CLHC1, ZNF140, ST7, SRSF3, SLC30A5, SH3BP4, RPL39, PRKDC,
NDUFS6, NCKAP1, GTF2B, FADS2, FADS1, ERICH2, CLSPN, WDR4, TIMM23, REEP3, PSMC1, PPP1R15A, NUDT4, CREBZF, COLGALT2, UBE2Q2, TMEM267, TMEM217, TBL1XR1, TBC1D22B, RNPS1, NAA25, MTMR2, MTLN, MAGEA6,
LGR6, LCLAT1, H4C9, CEP295, CEP135, WTAP, TLK2, GOLGA1, NALF1, BTG3, TJP2, PRMT1, PPIA, LGALS8, LARP1B, CREB3L2, CCNB1, ZDHHC3, TOMM5, SPTBN1, RAB8A, PABPN1, MLH1, MCL1, IFRD1
